# GOBP_REGULATION_OF_SYSTEMIC_ARTERIAL_BLOOD_PRESSURE_BY_NOREPINEPHRINE_EPINEPHRINE

Organism: Homo sapiens
Source: MSigDB 2026.2.Hs, GO biological process

regulation of systemic arterial blood pressure by norepinephrine-epinephrine

Members (5):
ADRA1A, ADRB1, ADRB2, ADRB3, TPM1

Exact source: GO:0001993
